# chloroplast thylakoid

Organism: Homo sapiens
Source: Harmonizome dataset COMPARTMENTS Text-mining Protein Localization Evidence Scores
Set type: cellular component
Association: protein-cellular component associations from automated text-mining of biomedical literature
Measurement: association by text-mining

Sac-like membranous structures (cisternae) in a chloroplast combined into stacks (grana) and present singly in the stroma (stroma thylakoids or frets) as interconnections between grana. An example of this component is found in Arabidopsis thaliana. (Gene Ontology, GO_0009534)

Genes (73):
- CYP26A1 (cytochrome P450 family 26 subfamily A member 1)
- SPX (spexin hormone)
- BFSP2 (beaded filament structural protein 2)
- ATP5PO (ATP synthase peripheral stalk subunit OSCP)
- ATP5F1E (ATP synthase F1 subunit epsilon)
- TXN (thioredoxin)
- MGAM (maltase-glucoamylase)
- DNAH8 (dynein axonemal heavy chain 8)
- AIP (AHR interacting HSP90 co-chaperone)
- FKBP2 (FKBP prolyl isomerase 2)
- TGM1 (transglutaminase 1)
- CARS1 (cysteinyl-tRNA synthetase 1)
- SPMAP2 (sperm microtubule associated protein 2)
- HOXC6 (homeobox C6)
- CGA (glycoprotein hormones, alpha polypeptide)
- YME1L1 (YME1 like 1 ATPase)
- CACNB4 (calcium voltage-gated channel auxiliary subunit beta 4)
- NVL (nuclear VCP like)
- NPDC1 (neural proliferation, differentiation and control 1)
- UQCRFS1 (ubiquinol-cytochrome c reductase, Rieske iron-sulfur polypeptide 1)
- PGAP3 (post-GPI attachment to proteins phospholipase 3)
- SKIC2 (SKI2 subunit of superkiller complex)
- ARPP21 (cAMP regulated phosphoprotein 21)
- DECR1 (2,4-dienoyl-CoA reductase 1)
- EFS (embryonal Fyn-associated substrate)
- DRAP1 (DR1 associated protein 1)
- RNH1 (ribonuclease/angiogenin inhibitor 1)
- PLOD1 (procollagen-lysine,2-oxoglutarate 5-dioxygenase 1)
- SAMHD1 (SAM and HD domain containing deoxynucleoside triphosphate triphosphohydrolase 1)
- PDCL3 (phosducin like 3)
- FBLIM1 (filamin binding LIM protein 1)
- GPR152 (G protein-coupled receptor 152)
- RBBP9 (RB binding protein 9, serine hydrolase)
- ATP5PF (ATP synthase peripheral stalk subunit F6)
- ATP11A (ATPase phospholipid transporting 11A)
- OVGP1 (oviductal glycoprotein 1)
- CNDP2 (carnosine dipeptidase 2)
- SIX2 (SIX homeobox 2)
- CFAP410 (cilia and flagella associated protein 410)
- SRI (sorcin)
- RPS18P12 (ribosomal protein S18 pseudogene 12)
- NCF4 (neutrophil cytosolic factor 4)
- RPS18 (ribosomal protein S18)
- YJU2B (YJU2 splicing factor homolog B)
- ZNF79 (zinc finger protein 79)
- SLC26A6 (solute carrier family 26 member 6)
- FES (FES proto-oncogene, tyrosine kinase)
- CA1 (carbonic anhydrase 1)
- NADK (NAD kinase)
- CPLX1 (complexin 1)
- ADH1A (alcohol dehydrogenase 1A (class I), alpha polypeptide)
- ATP5IF1 (ATP synthase inhibitory factor subunit 1)
- LHB (luteinizing hormone subunit beta)
- NFYB (nuclear transcription factor Y subunit beta)
- CHL1 (cell adhesion molecule L1 like)
- FBP1 (fructose-bisphosphatase 1)
- SCX (scleraxis bHLH transcription factor)
- MDH1 (malate dehydrogenase 1)
- NFYA (nuclear transcription factor Y subunit alpha)
- MSH2 (mutS homolog 2)
- CDSN (corneodesmosin)
- ADAMTS2 (ADAM metallopeptidase with thrombospondin type 1 motif 2)
- SLC27A1 (solute carrier family 27 member 1)
- SOD2 (superoxide dismutase 2)
- ACKR5 (atypical chemokine receptor 5)
- RPS2 (ribosomal protein S2)
- GLDC (glycine decarboxylase)
- NBPF10 (NBPF member 10)
- PIN1 (peptidylprolyl cis/trans isomerase, NIMA-interacting 1)
- PYGB (glycogen phosphorylase B)
- PYGL (glycogen phosphorylase L)
- TES (testin LIM domain protein)
- PYGM (glycogen phosphorylase, muscle associated)
